ZNF827 (zinc finger protein 827)
Homo sapiens, ChEA3 tissue library, colon

Content: genes co-expressed with the factor in samples of this tissue

Co-expressed genes (300):
CNOT4, ANKRD17, SRRM1, PSG2, NEDD9, FAM120B, TCF12, ZNF507, LPAR4, TCF7L2, ATXN2, IGF2BP2, KRTAP2-2, PRRG3, RP11-325O24.5, SH3RF1, TRIML2, SNAPC3, GSE1, NEK1, STAU2, STAG2, DPP8, TCERG1, PLAGL1,
EXOC6B, NHSL1, BPTF, CAMK2D, RPTOR, ARID4B, PKN2, PNISR, AFF1, RBFOX2, KIAA0753, GPHN, TRMT13, SEC24B, CSAG3, MAFF, ZNF518B, SPECC1L, FNDC3B, PPIG, MFAP2, AC132008.1, RP1-308E4.1, ARB2A, IRX4,
TNRC6A, PRRC2C, NXPE1, MYSM1, FGF23, PCDHGB4, ZFR, SON, RBM33, C5orf63, ZNF462, LRAT, STAM2, HTT, NFIB, RNPC3, CUX1, C20orf96, INVS, PHLDA2, SEC31A, TNKS, SAP130, ZNF292, SUPT7L,
DOP1A, FAAHP1, TAMM41, ZC3H13, RPS6KA6, KPNA1, BCL9, HP1BP3, ZFP64, POU2F1, PTH2, KHDC1L, PIAS1, HECTD2, MID1, ERC1, AMH, TRAPPC9, APC, UBR3, NKX2-8, COG1, CCNT2, HOXC9, KHSRPP1,
NR3C2, GNG12, FBXW8, CSAG2, MACROH2A2, SCAPER, CWC22, PRPF40B, PCLO, RTN4, COBLL1, DYNC2I1, RSBN1L, CLDND1, YLPM1, ATXN7L1, BTBD9, TBCK, PHC3, DCP1B, HAS3, POLI, RTN4RL2, GRHL2, LHX2,
MAGI1, TTC17, CRACR2A, ADAMTSL1, EMSY, PRR14L, SNX24, GTSF1, HS3ST1, ZFC3H1, NAA16, TNNI3, KAT6B, GSDME, BBS1, GOLGB1, ANKRD19P, CCDC18, PRPF40A, BTBD7, GPATCH2L, KATNAL1, TTC14, HMG20A, ATP7A,
SDCCAG8, TTLL4, SIPA1L3, PDLIM5, RP11-810D13.1, DHX35, MROH1, KMT2E, ATAT1, RP11-449H3.3, NHLRC2, ANKFY1, RNF111, TBP, TLK1, SETD5, SHISA8, PPP2R3A, HTR4, TRIM32, ANKRD11, CPNE8, PAX2, RPL23AP82, SEC61A2,
AHI1, ASXL2, KMT2A, RP11-195B21.3, PIBF1, GRIN2D, ATXN1, SF3B1, FGD4, MBD5, RP11-244H3.4, ZNF654, CDKAL1, NME5, CTB-60B18.23, NR2C1, CARMIL1, ZFHX4, ZNF134, TMLHE, CEP162, SAMD12, NFIA, TTLL5, MYO6,
ASH1L, ECD, SHOX2, RGL3, FAM168A, HIPK2, ZNF417, C5orf24, SEMA6A, VPS37A, ANKAR, RREB1, SHANK2, RABGAP1, GTF3C5, TENT2, GBF1, ARL14EPL, DNMBP, SLC45A1, ZNF91, SOCS5P2, YIPF5, CEP104, CACUL1,
ERCC6, RUFY3, RP11-8L18.2, ZBTB40, GNG5, SMARCC2, TP53BP1, NPM1P40, GATAD2B, SCN8A, ELOBP4, TCHP, PIK3R2, IGF2BP3, GDA, ARID2, ZNF226, ZNF606, NDUFC2-KCTD14, USP53, GRIN1, ATP9A, CCDC7, LUC7L2, CLPTM1,
CTPS2, GPC6, HMSD, TAF9P3, GPATCH2, PTPDC1, AP3M1, NSRP1, UBQLN4, KDM4C, ATF7, CHD9, SEPTIN11, HUWE1, GOLGA2, TMEM131, TBC1D31, ZRANB2, TSHZ1, RMDN1, B4GALNT1, CDC42BPA, ZNF112, SMARCE1, TFCP2,
RBM25, CCDC112, METTL14, WBP4, PBRM1, PCDHGA12, KANSL1, SNAPC2, SGMS1, NCOR1, CASZ1, NCOA2, ANK3, IFT140, FAM222B, DDX20, PCDHGC5, MFSD8, PIAS4, RPRD2, ZNF326, PARD3B, HACE1, DOCK1, BRD10
